GO term: podosome
Species: Homo sapiens
Database: Gene Ontology annotations
Description: An actin-rich adhesion structure characterized by formation upon cell substrate contact and localization at the substrate-attached part of the cell, contain an F-actin-rich core surrounded by a ring structure containing proteins such as vinculin and talin, and have a diameter of 0.5 mm.
Identifier: GO:0002102
Parent terms: is a actin-based cell projection
Aspect: cellular component
Evidence codes: IBA biological aspect of ancestor; IDA direct assay; IEA electronic annotation; ISS sequence or structural similarity

Genes annotated directly (11):
- PHLDB2 (pleckstrin homology like domain family B member 2): located in, IDA PMID:23525008; IEA
- BIN2 (bridging integrator 2): is active in, IBA | located in, IDA PMID:23285027
- CD2AP (CD2 associated protein): is active in, IEA
- AMOTL2 (angiomotin like 2): located in, IDA PMID:23525008; IEA
- KIF9 (kinesin family member 9): located in, IDA (part of macrophage) PMID:21119006
- ADAM8 (ADAM metallopeptidase domain 8): located in, IDA PMID:15220135
- SH3PXD2A (SH3 and PX domains 2A): located in, IDA PMID:18417249; IEA
- VCAM1 (vascular cell adhesion molecule 1): located in, IDA PMID:15220135
- FSCN1 (fascin actin-bundling protein 1): located in, IDA PMID:20137952
- ASAP1 (ArfGAP with SH3 domain, ankyrin repeat and PH domain 1): is active in, IBA
- LPXN (leupaxin): is active in, IBA | located in, IDA PMID:12674328; IEA

Genes annotated directly: located in, ISS; IEA (9):
- ARAP1 (ArfGAP with RhoGAP domain, ankyrin repeat and PH domain 1)
- FLNA (filamin A)
- SH3PXD2B (SH3 and PX domains 2B)
- FLII (FLII actin remodeling protein)
- FERMT3 (FERM domain containing kindlin 3)
- ERC1 (ELKS/RAB6-interacting/CAST family member 1)
- PLEC (plectin)
- DBNL (drebrin like)
- SPATA13 (spermatogenesis associated 13)

Genes annotated directly: located in, IEA (21):
SRC, DOCK5, ARHGEF2, PTPN12, NOS1AP, AFAP1L1, HNRNPK, DNM2, SVIL, PALLD, WDR1, TNS3, ARHGEF5, RHOU, CTTN, SCIN, SH3GL1, TJP1, VCL, SCN8A, TPM4
